Parkinson's disease pathway
Homo sapiens, Rat Genome Database Pathway Ontology annotations

One of the most common neurodegenerative diseases that is characterized by the loss of dopaminergic neurons in the substantia nigra and the presence of cytoplasmic inclusions called Lewy bodies in surrounding neurons. Several pathways are thought to be deregulated; for instance, imbalance of iron homeostasis is believed to contribute to the pathogenesis of the condition.

Identifier: PW:0000018
Synonyms: paralysis agitans pathway; Parkinson disease pathway
Parent terms: is a neurodegenerative pathway
Evidence codes: IEA electronic annotation; IEP expression pattern; IMP mutant phenotype; ISS sequence or structural similarity; TAS traceable author statement

Genes annotated directly (24):
- ATP13A2 (ATPase cation transporting 13A2): TAS PMID:26223426
- DNAJC13 (DnaJ heat shock protein family (Hsp40) member C13): TAS PMID:25701813
- DNAJC6 (DnaJ heat shock protein family (Hsp40) member C6): TAS PMID:25302295; TAS PMID:25639775
- FBXO7 (F-box protein 7): TAS PMID:26223426
- GBA1 (glucosylceramidase beta 1): TAS PMID:25639775; TAS PMID:26223426
- LRRK2 (leucine rich repeat kinase 2): TAS PMID:25639775; TAS PMID:26223426; IEA from KEGG
- MAOB (monoamine oxidase B): IMP PMID:9129714
- MIR1-2 (microRNA 1-2): IEP PMID:21295623
- MIR106A (microRNA 106a): IEP PMID:25553963
- MIR132 (microRNA 132): IEP PMID:25553963
- MIR19B1 (microRNA 19b-1): IEP PMID:22003392
- MIR22 (microRNA 22): IEP PMID:21295623
- MIR29B1 (microRNA 29b-1): IEP PMID:22003392
- MIR301A (microRNA 301a): IEP PMID:22003392
- MIR34B (microRNA 34b): IEP PMID:21558425
- MIR34C (microRNA 34c): IEP PMID:21558425
- NOS1 (nitric oxide synthase 1): IMP PMID:11809160
- NR4A2 (nuclear receptor subfamily 4 group A member 2): IMP PMID:11914402
- PARK7 (Parkinsonism associated deglycase): TAS PMID:23766857; IEA from KEGG
- PINK1 (PTEN induced kinase 1): TAS PMID:24735649; TAS PMID:25639775; TAS PMID:26223426; 1 more
- PRKN (parkin RBR E3 ubiquitin protein ligase): TAS PMID:14556719; TAS PMID:24735649; TAS PMID:25639775; 2 more
- SNCA (synuclein alpha): TAS PMID:25639775; TAS PMID:26223426; TAS PMID:26501339; 2 more
- SYNJ1 (synaptojanin 1): TAS PMID:25302295; TAS PMID:25639775
- VPS35 (VPS35 retromer complex component): TAS PMID:25619244; TAS PMID:25639775; TAS PMID:25701813; 1 more

Genes annotated directly: IEA from KEGG (111):
APAF1, ATP5F1A, ATP5F1B, ATP5F1C, ATP5F1D, ATP5F1E, ATP5MC1, ATP5MC2, ATP5MC3, ATP5PB, ATP5PD, ATP5PF, ATP5PO, CASP3, CASP9, COX4I1, COX4I2, COX5A, COX5B, COX6A1, COX6A2, COX6B1, COX6B2, COX6C, COX7A1,
COX7A2, COX7A2L, COX7B, COX7B2, COX7C, COX8A, COX8C, COXFA4, COXFA4L2, CYC1, CYCS, GPR37, HTRA2, NDUFA1, NDUFA10, NDUFA11, NDUFA12, NDUFA13, NDUFA2, NDUFA3, NDUFA5, NDUFA6, NDUFA7, NDUFA8, NDUFA9,
NDUFAB1, NDUFB1, NDUFB10, NDUFB11, NDUFB2, NDUFB3, NDUFB4, NDUFB5, NDUFB6, NDUFB7, NDUFB8, NDUFB9, NDUFC1, NDUFC2, NDUFS1, NDUFS2, NDUFS3, NDUFS4, NDUFS5, NDUFS6, NDUFS7, NDUFS8, NDUFV1, NDUFV2, NDUFV3,
PPID, SDHA, SDHB, SDHC, SDHD, SEPTIN5, SLC18A1, SLC18A2, SLC25A31, SLC25A4, SLC25A5, SLC25A6, SLC6A3, SNCAIP, TH, UBA1, UBA7, UBB, UBE2G1, UBE2G2, UBE2J1, UBE2J2, UBE2L3, UBE2L6, UCHL1,
UQCR10, UQCR11, UQCRB, UQCRC1, UQCRC2, UQCRFS1, UQCRH, UQCRQ, VDAC1, VDAC2, VDAC3
